DG(22:6(4Z,7Z,10Z,13Z,16Z,19Z)/20:4(8Z,11Z,14Z,17Z)/0:0)
Homo sapiens, Harmonizome dataset HMDB Metabolites of Enzymes

Link: http://www.hmdb.ca/metabolites/HMDB07780
Set type: metabolite
Association: protein-metabolite associations by manual literature curation
Measurement: association by literature curation

Genes (120):
- AGK (acylglycerol kinase)
- AKAP13 (A-kinase anchoring protein 13)
- ARAF (A-Raf proto-oncogene, serine/threonine kinase)
- ARHGAP29 (Rho GTPase activating protein 29)
- ARHGAP45 (Rho GTPase activating protein 45)
- ARHGEF2 (Rho/Rac guanine nucleotide exchange factor 2)
- ARHGEF28 (Rho guanine nucleotide exchange factor 28)
- AWAT1 (acyl-CoA wax alcohol acyltransferase 1)
- AWAT2 (acyl-CoA wax alcohol acyltransferase 2)
- BRAF (B-Raf proto-oncogene, serine/threonine kinase)
- CDC42BPA (CDC42 binding protein kinase alpha)
- CDC42BPB (CDC42 binding protein kinase beta)
- CDC42BPG (CDC42 binding protein kinase gamma)
- CDIPT (CDP-diacylglycerol--inositol 3-phosphatidyltransferase)
- CDS1 (CDP-diacylglycerol synthase 1)
- CDS2 (CDP-diacylglycerol synthase 2)
- CEL (carboxyl ester lipase)
- CHN1 (chimerin 1)
- CHN2 (chimerin 2)
- CHPT1 (choline phosphotransferase 1)
- CIT (citron rho-interacting serine/threonine kinase)
- DAGLA (diacylglycerol lipase alpha)
- DAGLB (diacylglycerol lipase beta)
- DEF8 (differentially expressed in FDCP 8 homolog)
- DGAT1 (diacylglycerol O-acyltransferase 1)
- DGAT2 (diacylglycerol O-acyltransferase 2)
- DGAT2L6 (diacylglycerol O-acyltransferase 2 like 6)
- DGKA (diacylglycerol kinase alpha)
- DGKB (diacylglycerol kinase beta)
- DGKD (diacylglycerol kinase delta)
- DGKE (diacylglycerol kinase epsilon)
- DGKG (diacylglycerol kinase gamma)
- DGKH (diacylglycerol kinase eta)
- DGKI (diacylglycerol kinase iota)
- DGKK (diacylglycerol kinase kappa)
- DGKQ (diacylglycerol kinase theta)
- DGKZ (diacylglycerol kinase zeta)
- GAL3ST1 (galactose-3-O-sulfotransferase 1)
- GMIP (GEM interacting protein)
- KSR1 (kinase suppressor of ras 1)
- KSR2 (kinase suppressor of ras 2)
- LIPC (lipase C, hepatic type)
- LIPE (lipase E, hormone sensitive type)
- LIPF (lipase F, gastric type)
- LIPG (lipase G, endothelial type)
- LPL (lipoprotein lipase)
- MOGAT1 (monoacylglycerol O-acyltransferase 1)
- MOGAT2 (monoacylglycerol O-acyltransferase 2)
- MOGAT3 (monoacylglycerol O-acyltransferase 3)
- MYO9A (myosin IXA)
- MYO9B (myosin IXB)
- PCYT1A (phosphate cytidylyltransferase 1A, choline)
- PDZD8 (PDZ domain containing 8)
- PGS1 (phosphatidylglycerophosphate synthase 1)
- PITPNM1 (phosphatidylinositol transfer protein membrane associated 1)
- PLCB1 (phospholipase C beta 1)
- PLCB2 (phospholipase C beta 2)
- PLCB3 (phospholipase C beta 3)
- PLCB4 (phospholipase C beta 4)
- PLCD1 (phospholipase C delta 1)
- PLCD3 (phospholipase C delta 3)
- PLCD4 (phospholipase C delta 4)
- PLCE1 (phospholipase C epsilon 1)
- PLCG1 (phospholipase C gamma 1)
- PLCG2 (phospholipase C gamma 2)
- PLCH1 (phospholipase C eta 1)
- PLCH2 (phospholipase C eta 2)
- PLCZ1 (phospholipase C zeta 1)
- PLEKHM1 (pleckstrin homology and RUN domain containing M1)
- PLEKHM1P1 (pleckstrin homology and RUN domain containing M1 pseudogene 1)
- PLEKHM3 (pleckstrin homology domain containing M3)
- PLPP1 (phospholipid phosphatase 1)
- PLPP2 (phospholipid phosphatase 2)
- PLPP3 (phospholipid phosphatase 3)
- PNLIP (pancreatic lipase)
- PNLIPRP1 (pancreatic lipase related protein 1)
- PNLIPRP2 (pancreatic lipase related protein 2 (gene/pseudogene))
- PNLIPRP3 (pancreatic lipase related protein 3)
- PNPLA2 (patatin like domain 2, triacylglycerol lipase)
- PNPLA3 (patatin like domain 3, 1-acylglycerol-3-phosphate O-acyltransferase)
- PNPLA4 (patatin like domain 4, phospholipase and triacylglycerol lipase)
- PRKCA (protein kinase C alpha)
- PRKCB (protein kinase C beta)
- PRKCD (protein kinase C delta)
- PRKCE (protein kinase C epsilon)
- PRKCG (protein kinase C gamma)
- PRKCH (protein kinase C eta)
- PRKCI (protein kinase C iota)
- PRKCQ (protein kinase C theta)
- PRKCZ (protein kinase C zeta)
- PRKD1 (protein kinase D1)
- PRKD2 (protein kinase D2)
- PRKD3 (protein kinase D3)
- RACGAP1 (Rac GTPase activating protein 1)
- RAF1 (Raf-1 proto-oncogene, serine/threonine kinase)
- RAPGEF2 (Rap guanine nucleotide exchange factor 2)
- RASGRP1 (RAS guanyl releasing protein 1)
- RASGRP2 (RAS guanyl releasing protein 2)
- RASGRP3 (RAS guanyl releasing protein 3)
- RASGRP4 (RAS guanyl releasing protein 4)
- RASSF1 (Ras association domain family member 1)
- RASSF5 (Ras association domain family member 5)
- ROCK1 (Rho associated coiled-coil containing protein kinase 1)
- ROCK2 (Rho associated coiled-coil containing protein kinase 2)
- SGMS1 (sphingomyelin synthase 1)
- SGMS2 (sphingomyelin synthase 2)
- SNTG1 (syntrophin gamma 1)
- STAC (SH3 and cysteine rich domain)
- STAC2 (SH3 and cysteine rich domain 2)
- STAC3 (SH3 and cysteine rich domain 3)
- TNS2 (tensin 2)
- TRPC3 (transient receptor potential cation channel subfamily C member 3)
- TRPC6 (transient receptor potential cation channel subfamily C member 6)
- TRPC7 (transient receptor potential cation channel subfamily C member 7)
- UNC13A (unc-13 homolog A)
- UNC13B (unc-13 homolog B)
- UNC13C (unc-13 homolog C)
- VAV1 (vav guanine nucleotide exchange factor 1)
- VAV2 (vav guanine nucleotide exchange factor 2)
- VAV3 (vav guanine nucleotide exchange factor 3)
